ABprppapaaa
Caenorhabditis elegans, WormBase anatomy annotations

embryonic cell

Identifier: WBbt:0006610
Parent terms: is a embryonic cell

Genes expressed here (4):
- egl-18 (Putative transcription factor egl-18): WBPaper00004833
- elt-6 (Transcription factor elt-6): WBPaper00004833
- hcp-3 (Histone H3-like centromeric protein hcp-3): uncertain, WBPaper00005281
- ten-1 (EGF-like domain-containing protein;Teneurin-1;Tox-GHH domain-containing protein): WBPaper00025239
